Organism: Mus musculus
Source: miEAA, miRWalk GO mature

microRNAs (1):
mmu-miR-297a-5p

microRNA set: GO0030897 hops complex
